Organism: Homo sapiens
Source: miEAA, miRTarBase mature

microRNAs (5):
- hsa-miR-128-3p
- hsa-miR-16-5p
- hsa-miR-192-5p
- hsa-miR-320a-3p
- hsa-miR-378a-3p

microRNA set: BYSL
